# Signaling by NTRKs

Organism: Homo sapiens
Source: miEAA, miRPathDB Reactome mature

microRNAs (45):
hsa-miR-4632-3p, hsa-miR-433-3p, hsa-miR-2054, hsa-miR-148a-3p, hsa-miR-214-3p, hsa-miR-22-3p, hsa-miR-34a-5p, hsa-miR-483-3p, hsa-miR-574-3p, hsa-miR-615-3p, hsa-miR-6750-5p, hsa-miR-152-3p, hsa-miR-1178-3p, hsa-miR-1255a, hsa-miR-585-3p, hsa-miR-218-1-3p, hsa-miR-200b-3p, hsa-miR-429, hsa-miR-371b-3p, hsa-miR-1268a, hsa-miR-200a-3p, hsa-miR-668-3p, hsa-miR-1255b-5p, hsa-miR-376c-3p, hsa-miR-143-3p,
hsa-miR-1268b, hsa-miR-15b-5p, hsa-miR-200c-3p, hsa-miR-145-5p, hsa-miR-365a-3p, hsa-miR-548b-3p, hsa-miR-3134, hsa-miR-125a-5p, hsa-miR-181a-5p, hsa-miR-6822-5p, hsa-miR-31-3p, hsa-miR-487a-3p, hsa-miR-584-5p, hsa-miR-6744-5p, hsa-miR-423-3p, hsa-miR-9-3p, hsa-miR-185-5p, hsa-miR-206, hsa-miR-124-3p, hsa-miR-126-3p
